nonsteroidal
Homo sapiens, Harmonizome dataset GeneRIF Biological Term Annotations

Set type: biological term
Association: gene-biological term associations from literature-supported statements describing functions of genes
Measurement: association by literature curation

Genes (21):
ABCC1, ABCC3, ABCC4, APP, AR, CFTR, CXCL12, CYP2C9, ESR1, GCLC, GDF15, GKN1, HMOX1, MEFV, MMP2, NR1H3, PPARG, PSEN1, PTGS2, SPARC, TP53
